Organism: Drosophila melanogaster
Source: FlyEnrichr library GO Biological Process GeneRIF
Set type: genes linked to the term through PubMed papers that mention both

Genes (11):
InR, Ilp8, vri, usp, mir-34, Nos, Akh, E23, foxo, mTor, Lgr3

Gene set: steroid hormone mediated signaling pathway (GO:0043401)
